Organism: Canis lupus familiaris
Source: Gene Ontology annotations
Aspect: cellular component
Evidence codes: IEA electronic annotation

Genes annotated directly (1):
- TRAPPC5 (trafficking protein particle complex subunit 5): part of, IEA

GO term: TRAPPI protein complex
A complex that tethers COPII vesicles at ER-Golgi intermediate compartment. Its role in this part of the vesicular transport may start at the ER exit sites. Binds to a component of the COPII coat. In yeast it includes the following subunits: Bet3 (as homodimer), Bet5, Trs20, Trs23, Trs31, Trs33 which are regarded as the core subunits of all TRAPP complexes in yeast.
Identifier: GO:1990070
Synonyms: TRAPP core complex
Parent terms: is a TRAPP complex; part of endoplasmic reticulum-Golgi intermediate compartment
